Rhinitis
Homo sapiens, Enrichr library GeDiPNet 2023

Set type: genes associated with a disease
Resource: http://gedipnet.bicnirrh.res.in/

Genes (66):
- HRH1 (histamine receptor H1)
- SPAG1 (sperm associated antigen 1)
- DNAJB13 (DnaJ heat shock protein family (Hsp40) member B13)
- CFTR (CF transmembrane conductance regulator)
- DRC2 (dynein regulatory complex subunit 2)
- RFXANK (regulatory factor X associated ankyrin containing protein)
- RFXAP (regulatory factor X associated protein)
- MCIDAS (multiciliate differentiation and DNA synthesis associated cell cycle protein)
- ODAD3 (outer dynein arm docking complex subunit 3)
- VIP (vasoactive intestinal peptide)
- ZMYND10 (zinc finger MYND-type containing 10)
- DNAI2 (dynein axonemal intermediate chain 2)
- RSPH4A (radial spoke head component 4A)
- DNAH5 (dynein axonemal heavy chain 5)
- DNAAF19 (dynein axonemal assembly factor 19)
- DNAH11 (dynein axonemal heavy chain 11)
- RPGR (retinitis pigmentosa GTPase regulator)
- DBH (dopamine beta-hydroxylase)
- ODAD4 (outer dynein arm docking complex subunit 4)
- DNAI1 (dynein axonemal intermediate chain 1)
- RFX5 (regulatory factor X5)
- NPY (neuropeptide Y)
- DNAAF6 (dynein axonemal assembly factor 6)
- RSPH1 (radial spoke head component 1)
- IDUA (alpha-L-iduronidase)
- CCDC40 (coiled-coil domain 40 molecular ruler complex subunit)
- DNAAF4 (dynein axonemal assembly factor 4)
- ODAD1 (outer dynein arm docking complex subunit 1)
- DNAAF1 (dynein axonemal assembly factor 1)
- ALB (albumin)
- DNAAF11 (dynein axonemal assembly factor 11)
- DNAAF3 (dynein axonemal assembly factor 3)
- ELANE (elastase, neutrophil expressed)
- SNX10 (sorting nexin 10)
- OFD1 (OFD1 centriole and centriolar satellite protein)
- CIITA (class II major histocompatibility complex transactivator)
- NME8 (NME/NM23 family member 8)
- SRP54 (signal recognition particle 54)
- GAS2L2 (growth arrest specific 2 like 2)
- STK36 (serine/threonine kinase 36)
- GFI1 (growth factor independent 1 transcriptional repressor)
- TNFSF11 (TNF superfamily member 11)
- DRC1 (dynein regulatory complex subunit 1)
- LRRC56 (leucine rich repeat containing 56)
- EDA (ectodysplasin A)
- DNAAF2 (dynein axonemal assembly factor 2)
- CFAP300 (cilia and flagella associated protein 300)
- DRC4 (dynein regulatory complex subunit 4)
- CCNO (cyclin O)
- ODAD2 (outer dynein arm docking complex subunit 2)
- CFAP298 (cilia and flagella associated protein 298)
- TCIRG1 (T cell immune regulator 1, ATPase H+ transporting V0 subunit a3)
- IL4 (interleukin 4)
- DNAAF5 (dynein axonemal assembly factor 5)
- HYDIN (HYDIN axonemal central pair apparatus protein)
- DNAL1 (dynein axonemal light chain 1)
- TBXA2R (thromboxane A2 receptor)
- RSPH9 (radial spoke head component 9)
- DNAH9 (dynein axonemal heavy chain 9)
- CLCN7 (Cl-/H+ antiporter 7)
- EDARADD (EDAR associated via death domain)
- CCDC39 (coiled-coil domain 39 molecular ruler complex subunit)
- SLC29A3 (solute carrier family 29 member 3)
- DNAH1 (dynein axonemal heavy chain 1)
- RSPH3 (radial spoke head 3)
- HNMT (histamine N-methyltransferase)
